Organism: Saccharomyces cerevisiae S288C
Source: Alliance of Genome Resources disease annotations
Evidence codes: IEA electronic annotation; ISS sequence or structural similarity

Associated genes (1):
- ACT1 (actin): implicated via orthology, IEA based on ACTB (Hsa) | implicated, ISS based on ACTB (Hsa) PMID:34970864

Disease: Baraitser-Winter syndrome 1
A Baraitser-Winter syndrome that has material basis in heterozygous mutation in the ACTB gene on chromosome 7p22. A subset of patients have a larger deletion of chromosome 7p22 including the ACTB gene and additional variable genes, consistent with a contiguous gene deletion syndrome.
Identifier: DOID:0081112
Synonyms: BRWS1; iris coloboma with ptosis, hypertelorism, and mental retardation
Parent terms: is a autosomal dominant disease; is a Baraitser-Winter syndrome
